SKOR2 (SKI family transcriptional corepressor 2)
Homo sapiens, ChEA3 tissue library, breast

Content: genes co-expressed with the factor in samples of this tissue

Co-expressed genes (300):
ZFHX3, SP8, TRAJ33, TTI2, RP13-24G8.2, RNY4P13, MICA, RP11-813P10.1, REPS2, TSPAN7, TRAJ25, RP11-216P6.2, RP11-11N6.1, STUM, RP11-440E5.1, PTTG1P1, AC079199.2, PTCH2, AC007204.3, TMEM107, RP11-322D14.1, ZNF354B, RP11-402L5.2, TRAJ8, RP11-317B3.2,
PGAP1, RP11-363I22.3, NT5C1B-RDH14, TRAJ16, SIAE, FEZF2, RP11-428O23.1, RP11-483E23.7, OR5AH1P, RP11-231C14.8, DNAAF11P1, H4C13, FOXF2, RP11-5A11.2, AC008171.1, LA16C-17H1.3, AKR7A2P1, ASNSP6, RP11-797J4.1, CTA-298G8.2, OR10J4, SNRPCP4, RP11-142L4.3, RP11-1070A24.1, HS3ST4,
OAZ2, RP5-1115A15.2, SNRPGP9, NDUFA8P1, TEX101, SNRPCP19, OR2A4, ESRRAP1, TMEM35A, BNIP3P10, RPL12P20, RP11-370B6.1, MINAR2, DPRXP3, AC083863.5, AC002553.4, RP11-584P21.4, LRTM1, RP11-443F16.1, RIC8B, FLNC, S1PR2, RP11-20L24.1, RP11-927P21.7, TTLL5,
CHRM2, RELN, GPR85, HAUS1P1, GSG1L, TRAJ38, AGKP1, RP11-361A23.3, AC006538.4, RP11-119F19.4, DCUN1D3, DISP2, BCDIN3D, SRD5A3P1, CXXC4, MTHFD2P1, CSKMT, RP11-28B23.1, HMGN1P36, H2AC2P, ANKRD30BL, RNASEH2B, MIX23P3, PPM1N, TRPV2,
GS1-309P15.3, BLTP3A, NPM1P40, RP11-710N8.3, RP11-343C2.7, ZNF638, RP3-329A5.1, LCOR, CCBE1, TTC39CP1, TIMM50, OR8B5P, TRAJ22, TSEN15P2, TOX4, RP11-556O9.3, TIAL1, OR52I1, UBTFL9, RPGRIP1, FDPSP7, SCN9A, WNT3, RP11-216N14.5, PDGFA,
SLX4IP, PAK3, CTB-2L9.1, SACK1A, SNRPCP11, SDC3, POU5F1P5, ATP6V1G1P6, RP1-223H12.5, ENOX1, TRHDE, SLC13A5, MYOG, AC236040.1, OR6C69P, SCUBE1, FAM110B, RP11-852E15.1, H2BC3, RP11-616M17.1, RP11-1060J15.3, RNF150, FOXL1, TRAJ39, STK33P1,
TRIM38, AC004945.1, RP11-481A20.10, AC010150.1, ST8SIA1, CH17-232I21.1, DPPA4, HMGN1P7, AC012066.1, RP11-113I24.1, RP11-325E14.5, BTBD9, EFR3B, RP11-104C4.4, SENP2, POU3F3, LRRC37A, AC007919.19, FMR1, C1QBPP1, RP11-574M7.2, CTC-398G3.6, CNKSR2, AC005838.2, FAM76A,
FCGR2C, NKX2-6, MEIS2, RP11-686D22.10, GAPDHP55, EFNA5, CNOT6L, DASS-23B5.1, HEPACAM, NOVA2, NPTX1, RP1-180M12.1, MAP1A, COLEC12, AC079776.4, TAF1D, ZSWIM1, SYT14, RP11-47A17.2, AC003989.3, RP5-1147A1.2, RP11-580P21.1, MOCS1P1, RP11-460N20.3, KRT18P31,
VDAC1P11, RP11-864J10.2, RAD51AP1P1, OR51S1, RP11-700F16.2, RP11-576N17.3, CTAGE15, MTCYBP22, RP11-351O1.4, GABBR2, RP5-967N21.7, CYP51A1P3, AC078899.1, RP11-277I20.2, GSTT4, SLC25A36P1, CELF4, ERCC4, MIA2, RP11-1167A19.6, RP11-43P5.1, GLUD1P3, DAGLB, FABP5P3, CDC5L,
RP11-183E9.2, RP11-50D9.4, MRPL48P1, SNX2P2, TTC39C, ZNF527, GAPDHP42, RP5-979D14.1, AC073055.2, GBP5, MAGED4, DNAJB1P1, FOXF1, LL22NC03-88E1.17, TRIM72, AC208162.1, AC225828.1, AC254847.1, CEP295NL, PCNX2, AC009133.23, RPS20P31, HRNR, H4C1, SMG1P4,
CTD-2369P2.10, OR10AC1, CYLC1, AC003002.4, AC010970.2, SULT1A1, HCN1, RPS3AP24, GRM3, ZNF462, SGIP1, PGBD4, EEF1B2P5, PRDX3P4, ZDHHC4P1, OR2L2, RP11-356C4.6, SNX33P1, UNCX, RP11-275F13.3, ADAMTSL1, RP11-586D5.3, ZBTB12BP, U51561.1, BANF1P1,
CTD-2616J11.11, ANAPC10P1, AC093166.2, TRO, ETFBKMT, H4C6, RP13-672B3.5, RAB3B, EPG5, RYKP1, CTDP1, RPL9P16, IZUMO1R, AC114814.2, RP5-1042K10.12, RP11-20P5.2, OR7A18P, PTGIR, PEAK3, RP5-998G20.1, RP11-395C3.1, AC096921.2, RP11-345P4.11, FGFR3P1, RPSAP34
